GO term: triglyceride homeostasis
Species: Gallus gallus
Database: Gene Ontology annotations
Description: Any process involved in the maintenance of an internal steady state of triglyceride within an organism or cell.
Identifier: GO:0070328
Synonyms: triacylglycerol homeostasis
Parent terms: is a acylglycerol homeostasis
Child terms with annotated genes: intracellular triglyceride homeostasis (7)
Aspect: biological process
Evidence codes: IBA biological aspect of ancestor; IEA electronic annotation

Genes annotated directly (5):
- ANGPTL3 (angiopoietin like 3): involved in, IBA; IEA
- ANGPTL4 (angiopoietin like 4): involved in, IBA; IEA
- APOC3 (apolipoprotein C3): involved in, IBA
- CETP (cholesteryl ester transfer protein): involved in, IBA
- PLA2G12B (phospholipase A2 group XIIB): involved in, IBA

Genes annotated directly: involved in, IEA (12):
- APOA1 (apolipoprotein AI)
- APOA5 (apolipoprotein A5)
- BLOC1S6 (biogenesis of lysosomal organelles complex 1 subunit 6)
- FBN1 (fibrillin 1)
- HNF4A (hepatocyte nuclear factor 4 alpha)
- LIPC (lipase C, hepatic type)
- LPL (lipoprotein lipase)
- NR1H3 (nuclear receptor subfamily 1 group H member 3)
- NR1H4 (nuclear receptor subfamily 1 group H member 4)
- OSBPL11 (oxysterol binding protein like 11)
- OSBPL8 (oxysterol binding protein like 8)
- SCARB1 (scavenger receptor class B member 1)

Further genes annotated to more specific terms (7):
- LOC107057318 (uncharacterized LOC107057318)
- DGAT2 (diacylglycerol O-acyltransferase 2)
- C1QTNF3 (C1q and TNF related 3)
- SIRT1 (sirtuin 1)
- LDAH (lipid droplet associated hydrolase)
- FUNDC2 (FUN14 domain containing 2)
- PNPLA2 (patatin like phospholipase domain containing 2)
